diphthamide deficiency syndrome 2
Danio rerio, Alliance of Genome Resources disease annotations

A diphthamide deficiency syndrome that has material basis in homozygous or compound heterozygous mutations in the DPH2 gene on chromosome 1p34.1.

Identifier: DOID:0070478
Synonyms: DEDSSH2; developmental delay with short stature, dysmorphic facial features, and sparse hair 2
Parent terms: is a diphthamide deficiency syndrome; is a Facies
Evidence codes: IEA electronic annotation

Associated genes (1):
- dph2 (diphthamide biosynthesis 2): implicated via orthology, IEA based on DPH2 (Hsa)
